GO term: regulation of regulated secretory pathway
Species: Gallus gallus
Database: Gene Ontology annotations
Description: Any process that modulates the frequency, rate or extent of regulated secretory pathway.
Identifier: GO:1903305
Parent terms: is a regulation of exocytosis
Regulates: regulates regulated exocytosis
Child terms with annotated genes: regulation of calcium ion-dependent exocytosis (21); regulation of leukocyte degranulation (10); negative regulation of regulated secretory pathway (4); positive regulation of regulated secretory pathway (15); regulation of synaptic vesicle exocytosis (25)
Aspect: biological process
Evidence codes: IEA electronic annotation

Genes annotated directly (1):
- STXBP1 (syntaxin binding protein 1): involved in, IEA

Further genes annotated to more specific terms (50):
- CACNA1F (calcium voltage-gated channel subunit alpha1 F)
- SV2C (synaptic vesicle glycoprotein 2C)
- RAP1B (RAP1B, member of RAS oncogene family)
- SLC4A8 (solute carrier family 4 member 8)
- RPH3A (rabphilin 3A)
- RIMS4 (regulating synaptic membrane exocytosis 4)
- NCKAP1L (NCK associated protein 1 like)
- FBXL20 (F-box and leucine rich repeat protein 20)
- PRKCB (protein kinase C beta)
- SYT1 (synaptotagmin 1)
- SYT17 (synaptotagmin 17)
- DTNBP1 (dystrobrevin binding protein 1)
- VPS18 (VPS18 core subunit of CORVET and HOPS complexes)
- CACNB4 (calcium voltage-gated channel auxiliary subunit beta 4)
- RPH3AL (rabphilin 3A-like (without C2 domains))
- CSPG5 (chondroitin sulfate proteoglycan 5)
- C12orf4 (C12orf4 homolog)
- SYT13 (synaptotagmin 13)
- CBARP (CACN beta subunit associated regulatory protein)
- SYT9 (synaptotagmin IX)
- CACNA1G (calcium voltage-gated channel subunit alpha1 G)
- UNC13D (unc-13 homolog D)
- SYT11 (synaptotagmin 11)
- SYK (spleen associated tyrosine kinase)
- RIMS2 (regulating synaptic membrane exocytosis 2)
- PREPL (prolyl endopeptidase-like)
- A0A8V1AB59
- SYT4 (synaptotagmin 4)
- AP1G1 (adaptor related protein complex 1 gamma 1 subunit)
- RIMS3 (regulating synaptic membrane exocytosis 3)
- LAMP1 (lysosomal associated membrane protein 1)
- SYT7 (synaptotagmin VII)
- LRRK2 (leucine rich repeat kinase 2)
- SYT6 (synaptotagmin 6)
- RAB3A (RAB3A, member RAS oncogene family)
- STXBP5L (syntaxin binding protein 5 like)
- SYT15 (synaptotagmin 15)
- DOC2B (double C2 domain beta)
- DVL1 (dishevelled segment polarity protein 1)
- HYAL3 (hyaluronoglucosaminidase 3)
- SYT10 (synaptotagmin 10)
- RIMS1 (regulating synaptic membrane exocytosis 1)
- SV2B (synaptic vesicle glycoprotein 2B)
- SNX4 (sorting nexin 4)
- ITGB2 (integrin subunit beta 2)
- CACNA1S (calcium voltage-gated channel subunit alpha1 S)
- FBXO45 (F-box protein 45)
- FES (FES proto-oncogene, tyrosine kinase)
- FGR (FGR proto-oncogene, Src family tyrosine kinase)
- SYT8 (synaptotagmin 8)
